cellular response to oxidative stress
Escherichia coli K-12, Gene Ontology annotations

Any process that results in a change in state or activity of a cell (in terms of movement, secretion, enzyme production, gene expression, etc.) as a result of oxidative stress, a state often resulting from exposure to high levels of reactive oxygen species, e.g. superoxide anions, hydrogen peroxide (H2O2), and hydroxyl radicals.

Identifier: GO:0034599
Parent terms: is a response to oxidative stress; is a cellular response to chemical stress
Child terms with annotated genes: cellular response to reactive oxygen species (20)
Aspect: biological process
Evidence codes: EXP inferred from experiment; IBA biological aspect of ancestor; IEA electronic annotation; IEP expression pattern; IMP mutant phenotype

Genes annotated directly (9):
- cnoX (chaperedoxin): acts upstream of or within, IMP PMID:29754824
- iraD (anti-adaptor protein IraD): involved in, IEA
- mntH (Mn(2(+)):H(+) symporter): involved in, EXP PMID:19400769
- grxA (reduced glutaredoxin 1): acts upstream of or within, IEP PMID:9294462 | involved in, IBA
- mltC (membrane-bound lytic murein transglycosylase C): acts upstream of or within, IEP PMID:14594836
- tpx (lipid hydroperoxide peroxidase): acts upstream of or within, IMP PMID:8824604 | involved in, IBA; IEA
- yajL (protein/nucleic acid deglycase 3): acts upstream of or within, IMP PMID:20124404 | involved in, IMP PMID:20124404
- yggX (putative Fe(2(+))-trafficking protein): acts upstream of or within, IEP PMID:14594836; IMP PMID:14594836; IMP PMID:18287020 | involved in, IBA
- pgi (glucose-6-phosphate isomerase): acts upstream of or within, IEP PMID:18368388; IMP PMID:18368388

Genes annotated directly: involved in, IBA (8):
- cysD (sulfate adenylyltransferase subunit 2)
- yieF (quinone reductase)
- btuE (thioredoxin/glutathione peroxidase BtuE)
- msrA (methionine sulfoxide reductase A)
- bcp (thiol peroxidase)
- gor (glutathione reductase (NADPH))
- mdaB (NADPH:quinone oxidoreductase MdaB)
- grxC (reduced glutaredoxin 3)

Further genes annotated to more specific terms (20):
- yhcN (DUF1471 domain-containing stress-induced protein YhcN)
- lfgB (CP4-57 prophage protease)
- yggE (DUF541 domain-containing protein YggE)
- pdeF (cyclic di-GMP phosphodiesterase PdeF)
- ycfJ (PF05433 family protein YcfJ)
- yjaA (stress response protein)
- sodB (superoxide dismutase (Fe))
- eamA (cysteine/O-acetylserine exporter EamA)
- ygiW (BOF family protein YgiW)
- uspE (universal stress protein E)
- trxB (thioredoxin reductase)
- ydeI (BOF family protein YdeI)
- mdtK (multidrug efflux pump MdtK)
- ychH (stress-induced protein)
- zinT (metal-binding protein ZinT)
- katG (catalase/hydroperoxidase HPI)
- sodC (superoxide dismutase (Cu-Zn))
- sodA (superoxide dismutase (Mn))
- yodD (stress-induced protein)
- cybB (superoxide oxidase)
